FOXO3 (forkhead box O3) (part 1 of 3)
Homo sapiens, GTRD 20.06

Method: at least one ChIP-seq meta-cluster of the factor in the promoter, -1000 to +100 bp from the transcription start site

Bound genes (7969):
TTLL4 MICB SNHG8 TMC8 NARF-AS2 CC2D1A CSE1L-DT ATF6-DT CTIF COX19 KBTBD3 VPS37C MADD NECTIN1 ZNF619 VPS50 UGDH-AS1 GMDS-DT MFGE8 EPB41L1 WNK2 DCAF12 BTBD1 MTHFS GP6
MYO1B BPGM SLCO4A1 PTBP3 PGP LGR5 PPP3CC MFSD11 ENSG00000239899 PUDP ENSG00000268133 AC112220.2 PRDM11 ARL5B C1orf35 NCAPG VPS26B H2BC11 EMILIN2 CCNH ANAPC5 EXOC4 ENSG00000281311 DBT TFG
AC073314.1 ENSG00000228791 OLFM2 NDEL1 LOC100131496 LMAN2L FBXL9P AP003068.3 ENSG00000260526 ADCY9 NEK4 SNAPIN HISLA MRPL11 ENSG00000267179 RNU6-7 CIRBP-AS1 GADD45GIP1 ENSG00000260430 ENSG00000261071 H3C4 XKR9 ENSG00000274922 LINC01547 HADHB
CCDC102B PAM16 GMDS STK4 RECK IL1R1 ILRUN-AS1 Z93930.2 RRP36 ATG16L1 LOC124902280 PHAX SDHC AC018553.2 ITFG2 AC073046.1 TRIM14 MNS1 CCDC192 PGGT1B ZNF567 HS1BP3 SPTBN1 ZNF641 NME1-NME2
ENSG00000279114 ALG5 RSL1D1 LMBR1 ZDHHC2 ENSG00000203709 ZDHHC18 FPGT-TNNI3K TUBB MPV17L2 NSD3 SERPINF2 SLC35H1 POLR2B H4C12 LINC02965 ELAC1 PLEKHH3 CYP2E1 SOS1 NAA25 GYPE HPS1 NEK8 DHX32
PTGES3L ENSG00000226419 BBS1 MST1L CENPI PIGO-AS1 SMDT1 MACO1 ENSG00000259363 SNORD42B AC010980.1 HNF4G ENPP2 ENOSF1 RPS14 NRBP2 ELOF1 SETDB1 MRPL38 OGT CEBPB MIR210HG GLIS2 RNF208 FAM135A
STXBP2 ZNF528-AS1 POLR2G CSGALNACT2 ZNF609 ZNF20 AP5B1 STEAP2 NAGLU CDH1 ZKSCAN1 UNC80 DYNC2I1 PLCG1 COX11 ALS2 STYXL1 MTSS1 TJAP1 ZFAND6 INTS1 PRICKLE3 ALG10 LOC100128362 HAUS1
NRTN SLC61A1 KDM4D SYP C11orf98 AMOTL2 FABP5P3 RPL36A-HNRNPH2 TOB1 ENSG00000273596 CFAP410 SEC24B-AS1 LNC-LBCS EIF3D KBTBD2 AC093503.1 AGK-DT KNG1 ENTPD1-AS1 GSDMA SLC7A6 N4BP2L1 LRFN4 GGCX RBP4
HOXC5 ARSB PLD2 LINC02028 IFT172 BCL2L2 SLC18B1 RNVU1-2A AC245014.3 CARF LIFR KIRREL3 MKLN1 ANAPC7 SLC20A1 MIR4521 ASF1B TENT4A LSR SCFD2 NR4A1 H2BC13 ENSG00000271538 FANCD2 CCZ1P1
RN7SK ENSG00000270775 PLEKHF1 BRD8 DAD1 TRAK1 ENSG00000267174 BICRA GOLGA1 LOC124903931 GCC1 PHF14 DTX3L ENSG00000149557 ZNF181 ENSG00000249572 AC015795.1 DDX52 THUMPD1 TIGAR UBE2S MRPL44 TVP23C-CDRT4 AL590133.1 AC008734.2
PLEKHH1 MPC1 PACRGL MSH5-SAPCD1 AL136309.4 RPH3AL TGIF2 FADS2 RAP1A MYLIP RPLP0 UBE2F NBN NPHP3-ACAD11 ALKAL2 UBE3D SPRED2 MIR933 ENSG00000260475 SPACA6 AL354811.1 NDUFA2 C1orf226 ENSG00000204060 C17orf114
DLEU2 SETD1B EXOC3L4 UGGT2 CHPF2 RFX5 SLC25A36 TIPRL FAHD1 SOS2 PRRT1B CUL2 STX16-NPEPL1 INIP MIR4453HG NAA50 AK9 ENSG00000224467 AC010907.2 PEG10 CFAP74 VPS39 OGFR PSMC6 KRT19P2
TELO2 ABTB3 PLOD3 UBXN4 ACSL3 CLCN7 CNBP ENSG00000272205 ZBTB3 BAX TRUB2 PDAP1 ZNF501 AC074212.1 CHD2 SNORD1C ZFYVE26 BCAR3 ATP5IF1 ZNF160 C1RL NR0B2 DNPEP BECN1 PCYOX1
NOP53 AC007029.1 CYP20A1 SLCO2A1 POU2AF1 NHSL1 ENSG00000276805 FANCL N4BP1 RAP2C LMO4 CKAP2 TRNP1 MVB12A SLC25A45 ENSG00000251604 RPL3L MIR3190 METTL4 OPRL1 IKBIP IDH2 RNF138 SPEG GFER
FHIP1B PSMA7 ELOVL6 SMARCC2 GABBR1 NDUFA12 AKAP19 NDUFS4 LDHA RBFA ASAP2 ATP1B3 AC024267.6 ENSG00000260493 PROSER2 ZNF554 SEPTIN12 RPS17 CRIM1 DYNLRB2 RPS20 AC022784.3 G6PD SNORA50C C2orf69
PPP2CB MTFR2 RHEX ZNF564 SERPINB9 MTMR9 RANBP9 SRP72P2 BRD1 CENPU RNF114 U47924.1 NELFB LIMD2 ENSG00000184220 TMEM203 SLC25A19 LINC02889 LINC00957 ZNF207 FDPS PGS1 TSPOAP1 ENTPD4 DTD2
LOC124900193 ZNF862 CASK IARS2 SLC1A5 BAIAP2 CAPN1 NANS LOC100506235 SPTY2D1 APOA5 SPMIP5 ABCA5 VANGL1 TSC22D1 ARIH1 HYAL3 WWC1 NUTM1 LACTB2 ZNF18 AL589990.1 SEC22B ZYX LOC124904695
DRG2 ENSG00000203321 RPL37 ENSG00000139323 CYREN DISP3 VAMP1 WDR12 ZFP69B RNF115 SLC25A28 MYO5C ENSG00000275198 MIR4458HG DNAH7 AC012615.1 DNAJB12 MIR4716 PRKDC BRD3 ASB1 PPARGC1A DHRS13 AL731577.2 GSPT1
VNN3P AMIGO2 PCED1B ENSG00000244153 WDSUB1 MROH8 ENSG00000063587 LINC02985 ENSG00000269026 AGBL3 ZCCHC7 LOC105370532 DNAJB2 NKD1 YIF1B AL118522.1 EIF3M JUNB ENSG00000254678 GADD45A RHBDD2 TANC1 OLFML3 MAPK1 CDHR2
CT75 EREG TM4SF1 CASC2 PDS5A ENSG00000257921 LOC100419318 SGF29 NAMPT SPATA41 ENSG00000183586 MIER1 HSPE1 ENSG00000280177 DLG3 NDUFA10 AL158847.1 MOCOS GET4 CPEB2-DT ENSG00000255517 ESYT2 LOC107986277 LINC02331 SLC7A1
FAM120C PPP1R3C MAP2K7 ENSG00000279491 TMEM245 PPP1R11 WDR1 DNA2 CD99P1 DAAM1 ENSG00000272888 FAM187A GHRL SNRK ZNF426-DT TXNL4A PDE8A BCAT2 GHDC SDE2 RRAGA TTBK2 ENSG00000229498 HSPA1A KCTD20
INTS14 ENSG00000170919 MIR3181 NSMCE3 ZNF414 SKIC2 AFG2A PPIH GSKIP SRRM3 TEF LINC00881 PLG ENSG00000260714 PORCN BRD2 KDSR-DT AC130343.2 NGEF H4C3 STX7 KANK2 DCAF16 PHF12 ADRA2A
PPP4R2 STAM SEC61G-DT TXLNG IMP3 BCL2L2-PABPN1 L3MBTL3 MCTS2 COX10 CFAP96 AARS1 UBXN1 MBD4 DHRS4-AS1 RHBDF2 PYGO1 AC099524.1 AC083843.2 TCEAL4 ENSG00000257303 LRRC4C PEDS1-UBE2V1 ZNF711 SEMA6C CISD3
ARHGAP22 SNORA26 SOCS5 AL117335.1 AP000944.1 CLDN1 ZNF783 MIR135A1 BRI3 PXT1 TNNT2 ENSG00000256030 STXBP3 GNAI3 VTRNA1-3 NOPCHAP1 TUBB2B RCE1 BAG3 PLEKHO2 NRM SELENOK EBPL ENSG00000271576 CDCA5
ENSG00000215409 FAM227A DHCR24 IL5 ACLY ENSG00000223768 ZNF511 TEKTIP1 SLC9B1 AACS AC090260.1 ULK4 LINC01864 MIR320A GOLGA4 PORCN-DT VRK3 MASP2 CFLAR MAP2 SLC36A4 L3HYPDH CBLN2 ETNPPL AC008440.3
CAV1 DPM2 SKA2 SFR1 ABHD4 ENSG00000270299 RCN1 SLC6A8 ANO7 TMEM8B RYK PRPF40B ARRDC3-AS1 WWOX ENSG00000213204 WDR25 HAGH ACOX1 BCR CEP41 CUL7 NDUFV3 DDX6 ROM1 ENSG00000258017
CDCA7 TIA1 HADHA GMPS VEGFA TMEM220 MTHFR AC022509.4 DDX25 ENSG00000273171 ATP5PD ENSG00000248740 CCT6P3 TGFB1 ENSG00000282682 SLF2 RPUSD4 TFPI RAB5IF PLA2G4D MCTS1 RBMS1 BIRC3 PCID2 TLN2
AREL1 RN7SL688P METTL14 JAGN1 SOCS1 TUBB4B AP002478.2 ATP7B AC009269.5 SAR1B EML2-AS1 PSMG2 MOB3A SLCO4A1-AS1 GPAA1 PRPF3 ERCC6 TMEM209 CYP27A1 SNORD34 OSBPL10 TFPT ENSG00000261002 RBM12B-DT LCNL1
ENSG00000279753 AC008897.2 MRPL46 ZNF491 TERF1 C21orf91 CSNK1G3 AC011337.1 STAM2 U2SURP-AS1 TPD52L2 ADAM10 NBPF9 NAPG RCOR1 MTFMT SNX4 TRMU AK2 BMPR1A AC010271.2 IL5RA MBTPS2 CGNL1 RMND5A
CYBC1 SDHAF4 AC027801.1 SNORD58B ENSG00000283321 ENSG00000243243 NRIP1 SLC39A11 LINC01143 CDK5RAP1 TANGO2 DTWD1 GSK3A KIF16B MCCC2 EIF2AK3 TTC32 ENY2 IFT74 FAM228B SDF2 C14orf119 VSX1 LPGAT1-AS1 PIP4K2B
RIGI CTNNA1 TIRAP SLC4A2 DAO AC008750.5 H1-9P ZNF708 PARP16 LOC100130587 IGLVV-66 CD164 ZNF581 PPP3CA ZDHHC13 F5 TTC4 DHRS2 UQCC6 IL6R RPS2 NOMO2 ZBED8L ZNF337 ATF5
TBC1D2B CTDSPL2 ENSG00000204709 CHCHD2P1 PRKD3-DT LNPEP TRAPPC4 ZNF593 ANPEP AADAT PROSER3 MIR3178 EIF5B RNU6-1333P TRIP12 YPEL2 KRT8 HS6ST1 ZFP2 MATN1 WDR45 RTKN USF1 CNKSR3 METTL23
SUPT5H SNHG19 ZNF879 NR1H3 DNM1L ATAD2 SOAT1 PRRG1 GNB1-DT STK36 NUDC DRG1 NUS1 EZR TXNIP SH3GL1 FIRRM MRPL33 MTERF3 MRPL28 SLC25A6 SPAG5 HIST1H3B CALU AC092807.3
MIB2 PNPLA6 MAGI1 WASF1 CPB2 ENSG00000253603 RPL27A ENSG00000244513 SLC4A5 RPL35A USP20 TRIT1 GTF2H5 ZFAND3-DT RBM12 PSMG3 ENSG00000237193 LBX2 DNER GUSBP2 TSPAN7 FRAT1 TIMMDC1 ZNF749 LINC01600
RCC1 ELOVL3 AC006116.9 PACSIN2 SLC30A9 ENSG00000255054 ST7L CCDC90B ARPC1A CASP3 LINC01271 KMT2C LINC01322 ZNF30 MCPH1 TULP4 HPCAL1 POLR3K NPTX1 METTL2A DFFA HSD52 CETN3-AS1 AC125611.3 IRAG1-AS1
ENSG00000229365 ENSG00000230530 AXDND1 CERK FBXW7 ONECUT1 FAM76B STARD3 H2AC14 SSR4 GIN1 CMTR2 UBC SPEN NUP58 MAPK7 C11orf68 NECAB3 HNRNPF SPECC1L ARFGAP3 C1orf53 TRAF7 FO704657.1 ENTR1
L3MBTL2 CYP2R1 PSEN2 ENSG00000230952 BMP4 SLC39A14 MEX3B DAGLB NMUR1 PNO1 EDF1 AL138831.2 NPPB LOC122526780 AC120498.9 FAM241B TBL1X CEP68 ENSG00000111780 RNU6ATAC TMEM263-DT ART4 ZNF839 MIR4674 TMTC1
AARSD1 GSK3B PPIL3 ZBED6 AC145207.7 ZNF235 PIK3CD UBR1 DYNLL2-DT SSR4P1 NDUFB6 GPR176 PSCA CHST15 CGB7 CNTD1 WDR18 DBF4B RNF19B PSD2-AS1 SMCO4 CNOT8 ENSG00000271200 SBNO2 RNU5A-8P
HACD3 LYNX1 RAB15 SLAIN2 PDXDC1 CGGBP1 ENSG00000247844 ZNF682 DNAI1 COX5A ENSG00000254732 AP3M1 NDUFB7 CEP95 INTS6 AL049796.1 TIMM13 RHBG SEC61G TTLL1 BUD13-DT RB1-DT TRIB1 DENND1C GCC2-AS1
PTPRH ENSG00000203761 ACADSB FGFR4 PSMD6 PRRC2B LINC03064 CBFA2T2 NOMO1 ENSG00000260281 DIS3 ADRA2C SCN4B HSPE1-MOB4 ENSG00000228293 ENSG00000255073 WDR70 CCNDBP1 GPRC5D-AS1 ZNF829 BBOX1 GLB1 RELA TGIF1 CABIN1
DNMT1 FLT3LG ERGIC1 SCARB1 C21orf58 PMVK CBX2 RANBP1 PIGL CHCHD1 SLC7A5 ZNF92 GPC1 ZBTB35 MIS12 E4F1 H2AC17 FKBP3 HPS3 POLR1HASP RAPGEF3 ZSCAN12 ENSG00000259641 SRSF8 GSTM3
GLT8D1 SCO2 RAB43 ENSG00000279119 PSMD9 FAM86B1 DDB2 ARL4D CXorf38 PTGES3L-AARSD1 TRAIP GTF2A1-AS1 FRS2 AC006017.1 AMACR AC245014.1 NEMF AC069148.1 POC1A XRCC2 TNFSF12-TNFSF13 ZNF180 ARFGAP1 ENSG00000262587 PPM1F
RFXANK ADSS1 ACOX3 HMGXB3 ENSG00000283528 VASN NCBP3 RCL1 GATAD1 SNRPA1 NES WDR41 RP9P COL18A1 SELENBP1 GGA2 ACADS MIR4727 AP1S1 USP45 CDC42SE1 SLC25A25 JPX CMIP WDR47
ZSCAN5A ZNF16 MOSPD2 LARS2 SERPINA11 RNF111 TTC23 PUS3 KIF12 LRIG2-DT H2BC5 AL109923.1 FAT4 SLC16A13 AC005586.2 UBXN11 G3BP1 KCTD6 ZSCAN16-AS1 LINC01844 COL4A3 FAM86C1P AL132711.1 TACO1 PEX19
MT-RNR1 SRCIN1 STXBP1 BAMBI RPL36A AC010654.1 RTKN2 KSR1 HEATR5A-DT L2HGDH UPF1 ENSG00000269755 INPP4A GNRHR2 CBY3 NDUFAF3 RAPGEF5 FNDC3B TAF1A-AS1 CDK16 WNT10A PNPLA4 RALA ENSG00000235645 AL592402.1
TAFAZZIN RPS25 ENSG00000231170 ENSG00000230955 NIBAN2 TEX2 ENSG00000279369 ENSG00000206828 AC098850.2 RRAS ENSG00000257800 CEBPG CNOT12 TOP3B AC068389.2 SVOP C3orf38 PAAF1 EME1 TCF12 SF3B4 MYO7A MPZL3 KDM5A RPN2
AL138762.1 ACRBP SCLT1 PPOX AMN1 AC005618.1 ZNF778-DT FBXW5 UBXN2B ENSG00000225513 RSRP1 ENSG00000256632 XPOTP1 DCAF8 HINFP ENSG00000253669 TGFBR3L LOC105377261 MRPL21 ZBBX SLC44A4 MECR MAML1 MIR4530 BTBD8
RGMB SHLD2 OTUB2 SSTR5 SLC47A1 DHX36 AL121761.1 SRSF9 SERINC5 MRPL52 VDAC1 ENSG00000248101 TNRC6C LBX2-AS1 DUSP14 CRBN ID2-AS1 PHC2 UNC93B1 CILK1 AC015802.4 HERC5 AFF1 DENND11 GCH1
ENSG00000272721 EIF2S3 ROCK1 PSTK COIL CYFIP2 TIGD4 ARL2BP MAPKAPK3 AP1AR TMEM41A MAPDA SNRPC EIF4ENIF1 ELOVL7 PLEKHA8P1 INTS12 RPPH1 CASZ1 MFSD6 RBM34 DRC8 URGCP GMFB RDM1P5
A2M HRH3 ENSG00000256377 LINC02018 CAPZB BCL9L XAB2 TANK STK24 CAMK1 NUP54 LOC101927344 TMED10 SPRING1 TSNAX-DT NECAP2 SEMA6A KLC1 PSMD10 LINC01003 MKRN1 RHBDD1 PHKB TOMM20 GPATCH2
AP002761.2 CLP1 BLOC1S2 ZHX2 ZPR1 DNAAF5 ENSG00000272662 RPL22L1 NDUFS8 KDM4B SATB2 ZNF579 NLN ALKBH1 ZNF670-ZNF695 TFDP2 PNRC1 PLAG1 HCFC1 LINC02029 UBE2C AC124861.1 AC087623.2 MTUS1-DT MED24
DDAH2 LMF1 SLC2A1-DT SLC75A1 ZDHHC21 MYCBP2-AS1 VMA22 PTDSS1 ENSG00000169093 TES EGFL7 ZBTB14 HGH1 CAPN10 EPB41L2 TMEM147 LAMTOR4 ZNF598 OPA3 MBNL3 CCDC86 RAB37 AC110285.5 SMC2 R3HDM2-DT
APLP2 KIFAP3 ENSG00000267552 LOX UBE2V1 BEND3 SCFD1 MED28-DT MIR3928 PGRMC2 ENSG00000254854 OAZ3 PYCARD MRPS10 GSDME CYLD ENSG00000166272 FHL3 AL356652.1 ABCC5 KAT2B SGK1 PPP1R13B ENSG00000247199 WDR73
ZNF182 GOLIM4 ENSG00000279901 STON2 BUB3 GADD45B ENSG00000271991 HNF4A-AS1 ANKRD39 CCDC88C P4HA2 ESCO1 NELFE ENSG00000231188 NPRL2 SFXN4 BRAP ENSG00000224032 CFAP68 ADCK5 TP53BP2 TNNT1 PPIL6 CPNE1 PSMB7
CCDC86P2 PSMA3-AS1 ENSG00000267168 RANGRF RAD21-AS1 CPT2 MIR4449 ENSG00000223546 ZNF248 KIFC2 HMGN2 AC004908.2 ENSG00000264545 STK38 EDEM2 ANXA2 EEF1A1 AC135050.5 RNU6-611P ZNF280D AC040914.1 PPP1R13L SCML1 ITGB3BP SCN3B
DNAL4 ZNF709 CFAP20 CARD19 LINC02366 CALR CIC ENSG00000234279 ENSG00000282527 LSM2 MEF2A TAB3 LOC101927702 AC015802.5 FKBP8 ZNF442 CHID1 MAP3K8 SYVN1 AC233992.3 QSOX2 PSMD7 PCBD1 AC093904.1 DAPK3
NUTM2A-AS1 NUDT19 DCTN2 AC093627.3 EGFR TMC7 ENSG00000272523 RAB26 USP28 ENSG00000223935 MMADHC MASP1 NAIF1 BTD SPDL1 NAT9 DGKQ ZNF500 RBAK-RBAKDN ZSCAN20 ZNF12 MOCS3 NOP58 ARSA ANAPC4
PARP9 LOC101927687 ENSG00000256591 RDH5 DIS3L2 ZNF767P TRIM6-TRIM34 ENSG00000255513 CISH TIMM23 SNORD60 CUL9 PARS2 CCNB1 TPT1 CRIPT AL109945.1 TMEM178A GRB2 TRAPPC12 KRI1 MIR4512 ENSG00000272921 NTMT1 ATP6V1E1
PRR7 NCOA2 CDC42 ENSG00000236153 POLQ ENSG00000226747 USP47 CCNL1 PPP1R12C BPHL TRIM44 TCEA1 DNAJA2 ZFAT RBL1 PLSCR3 BCORL1 CLIC1 MAST4 MIR193BHG ZNF550 ZNF572 ENSG00000238150 SEPHS1 GUSB
ENSG00000235945 GLYCTK FBXO44 TRA2B TAF1A ENSG00000255663 PIKFYVE ENSG00000277427 SZT2 PPP2R5B ENSG00000253385 ENSG00000224321 ARHGAP40 POLR3D MAP1B FTL LOC100507562 SLC35E4 ACBD3 PRPF31 ZNF570 PIK3C2A MIR4525 GNAI2 ROCK1P1
ENSG00000263219 METTL25 KIAA1671 TRMT10C CCDC69 ATP6V1E2 NKRF DDX19A TOR1B CHMP2A TAMM41 EEF1AKMT2 NFIC RPS18 LSM4 AP003119.3 SRRM2 DTX2 HAUS7 SNORD45C ZNF250 ARID2 TYW3 UGGT1 MTCH2
COX6A1 GARNL3 KLRG1 VARS1 PTPN21 B4GAT1-DT TTL ENSG00000250600 HMX3 SFT2D3 LOC124904072 MIR3153 SNORD59A PARL BX284668.6 ATP13A4 ENSG00000253633 H1-10 ENSG00000274259 KHNYN ADD3-AS1 GRK6 MKLN1-AS SS18 ARMC10
CARS2 TYW1 HHEX KCMF1 RPL27 MIR194-2HG RNU11 FBXO33 DYNC2LI1 CRY2 SH3BGRL2 AC231533.1 EPG5 MARCHF8 NRAS RALGAPA1 AC068418.1 UQCC5 JSRP1 ENSG00000269307 EBF4 UROD UFD1 TMEM184B SNORD3J
ALDH7A1 NUDT13 EVA1A SUPT6H ERBIN FASTKD3 NECAP1 AIMP1 POLR1H ENSG00000250362 INO80B RN7SL346P ESCO2 EFNA4 ZNF568 TADA2A TGFBRAP1 AL158211.3 BCAN-AS2 UQCRFS1-DT ENSG00000236352 PATZ1 ENSG00000283233 C6orf89 ENSG00000259060
MRPS18B ENSG00000237753 H2BC15 RNF220 ENSG00000268186 IKZF5 TTC3 ENSG00000115239 MTFP1 TAF5 HMOX2 ENSG00000271918 MNX1 ENSG00000228903 IVNS1ABP TUBGCP5 PGRMC1 SCAF4 ZBTB38 ABHD10 MLLT1 RMDN1 WIZ CSNK1D ENSG00000245526
ZEB1 DLST FANK1 FAM47E-STBD1 ATMIN FOXM1 SSTR3 H2AC8 CHCHD2 PMP22 MAN2A2 ADGRA3 TOB1-AS1 COA8 USP39 ART5 AC007601.2 SMIM10L1 LINC02324 STAT5B MRTFA KLHL42 KLHDC8A ENSG00000245322 NDUFS2
SNRNP48 SH3PXD2B C16orf95 RUNX2 THBS1 CASP7 YTHDF3 AC068724.1 C6orf136 PCNX4-DT RN7SKP192 TTC21A ERI2 FLNA GALK2 RNVU1-28 MLH1 ADCK2 GALNT12 ACAA1 HPR ATP8B1-AS1 ZNF576 AVL9 CDKN1B
CRYM ELL ENSG00000251445 PACS1 OGA DENND1B XYLT2 TCHP CPOX NAGPA-AS1 CNOT10 GSTK1 DPCD MSMO1 RPSA ATP5MF UFSP2 HNF4A NUDT17 ARAP3 GIPC2 ARHGAP31-AS1 TSHZ1 HK2 RBBP5
OSGIN1 CNIH3 MYB MAOB TAF15 ENSG00000242797 TYRO3 EIF5 ATP10B SPCS2 ALDH3A2 TTBK1 AL359710.1 ENSG00000280028 FADS3 SGMS1 LOC127814295 HMGN1 ENSG00000196295 FYRD1 UCKL1 RAD21 GATA5 GCC2 AC055717.2
HECW2-AS1 NQO1-DT RMDN2 PIGP NOXO1 C6orf52 RPRM AC106028.4 FASTKD2 TBCEL SNHG25 FBXL12 RNU6-8 CCDC150 AC021242.3 AC025048.1 TMEM91 VTRNA1-1 SDK2 AP4M1 ENSG00000200084 AL359711.2 SCTR-AS1 RIPOR3 TOMM34
RNF34 AKAP1 EHHADH ENSG00000232220 MET SSBP4 KRT15 POU2F1 SEPTIN9 CASP9 RPL11 SPINK4 ZNF627 PRKCA PCGF2 AL133346.1 ACACA SPRY4 ENSG00000250061 UBIAD1 CRYBG3 MIR425 ENSG00000237601 PIM1 BMERB1
CCNF PCLAF SLC33A1 DDAH1 POC5 SLC6A6 RTN4IP1 EFL1 NOTCH1 CORO2A WDR4 ADGRE3 SLC16A1 ENSG00000260927 DPH5 AP001267.2 ATG9A LOC124903629 PGAM2 NEDD9 FAM185A PTDSS2 DNAH10 NHLRC1 DNM2
ENSG00000268858 AKR7A2 FGF18 WNT7A GPR162 MAF FOXP1 ENSG00000259595 SLC25A16 EEF2KMT GSDMD TMEM87B HECTD3 DENND3 MBIP MIR3188 FAT1 RUNDC3B NQO1 LOC124904154 COL9A3 APBA1 TRIM4 CHFR NFKB1
C8orf33 S1PR4 CCN2 KIF20A ADH5 CLNS1A LOC124904917 DNAJB6 CCDC92B SPACA9 ERBB3 CASP10 ZNF490 RNF169 AP1G2 CLEC16A SCRN3 ATR PIM3 CRIPTO STX16 ENSG00000237166 FAM168A EFS DDX46
FAM13A CCDC59 ENSG00000267986 ZNF746 GORAB KPNA5 UBE2F-SCLY URB1 WSB1 IQGAP1 YWHAEP7 HAMP LACC1 GBF1 RGS5 FSTL3 CHMP7 EPHX2 NGRN LGMN ENSG00000238290 LOC124902108 GLIS2-AS1 PIGC IL17RB
ENSG00000271888 SLC38A2 IDH3A BZW1 GET3 BEX3 KLHDC9 MAP4K5 EIF4G1 GTF2IP4 PFKFB4 ENSG00000233902 AC004156.1 COX7A2L PWP2 PCTP MGAT4A AC025437.4 ZNF346 EPB42 GLRX5 POLDIP3 PPP1R1C PER2 ENSG00000236514
ZFP30 GGCT BSG CREBZF ENSG00000251131 ALDH3A1 DBNDD1 FBXO36 H2BC8 GDPGP1 HAX1 RPL23AP21 HNRNPAB PLEKHG2 SNRPA ANKRD36C NUP133 FZD9 PSMG3-AS1 AC096745.2 ZNF57 HAUS4 ZSCAN5A-AS1 AL035427.1 MTTP
ENSG00000163156 TMEM186 ENSG00000275406 DNAJB4 H2BC16P ANKRD24 PRDM1 ASAP1 NPC2 SNAPC5 SRGAP1 NIP7 TOM1 MAGOHB PHRF1 VAC14 NCBP2AS2 TMEM187 ARID4B MCM8 ATG4B SLC43A1 SLC16A3 ENSG00000240063 YOD1
TARS1 NTAQ1 ACADM CCNG1 ENSG00000271040 CDYL MAP2K3 LINC02609 ASH2L ACTR3B AC004854.2 ENSG00000228175 ENSG00000275634 H2AC7 AADACP1 NUCB1 AL034548.1 CTNNBIP1 TUBA1C AL365436.2 SMARCE1 TULP3 MBLAC2 AGAP3 FUS
NUB1 PABPC1 ENSG00000280163 PRRT2 GPATCH4 STT3A STYX ENSG00000259577 ENSG00000186184 ENSG00000238058 CLTCL1 GAS2L3 RPL3 CASC3 NCOA7 NR3C1 NDUFV2-AS1 GNE INSR AC135178.4 ZNF425 STIM1 AL627171.1 PTPRG VPS4A
VDAC1P13 FOXJ3 SAV1 VMA12 ENSG00000253549 MLXIPL FOXO3 NRDE2 XXYLT1 ZFYVE28 TTC16 OPHN1 CCDC28A-AS1 ETV4 LOC105369728 ENSG00000224786 PHF21A AC026202.2 AQP8 LYRM1 RILPL2 RWDD3 BCKDHB VPS13B CFAP276
ATP23 RITA1 ZNF333 ANTXR2 KAT7 RNU6-563P BRPF1 CPNE2 LONP1 UMPS PDE7B-AS1 GOLT1A EFNB1 LSM5 MLNR ENSG00000228288 SLC10A3 SOCS6 LEPROT MGST2 SS18L1 INO80 RN7SL2 TRAPPC3 TRMT44
CDIP1 ING4 ZNF385A AL590867.1 IDUA EIF4H MTLN GIPC1 HOXB-AS1 CPXM1 ALKBH2 ENSG00000258465 SNHG12 ENSG00000260352 GPER1 LACTB SNORD118 STXBP5-AS1 HMG20A UTP15 CDC73 MRPL34 H2AC13 ANKRD34A SPHK2
AC093152.1 MYO1B-AS1 SLC27A5 FZD6 ENSG00000243479 ZBTB7A C16orf95-DT MEN1 AL451042.1 ADAT2 ANKRD13C-DT KRT10 GJB1 PIGF HSDL2 BTG1 MIR4470 TBC1D1 DNTTIP2 LMAN1 PIAS1 SGK3 H4C11 GPR19 TRMT61B
PITPNA-AS1 RACK1 UBE4B NAF1 CDK2AP2 LPCAT3 GPR176-DT PFKM AL807740.1 SCARNA2 ALDH1L1-AS2 ASCC1 RPL8 GGT1 DENND3-AS1 CDH12 ZNF557 ATP6V0CP3 LOC124904769 AL662797.1 UBE2R2 ENSG00000235084 MEMO1 ENSG00000267475 RARS2
ENSG00000267314 LYPLAL1 NDUFA5 GEMIN7 CDK17 STRN4 C10orf90 SH3RF1 FGFR3 LOC107984948 ENSG00000254979 TNIP2 NPHP1 RRS1 PRLR ALKBH3 SFPQ TBX3 OSGEPL1 YIPF2 LUC7L3 RB1 STIM2 WNT2B MYL12B
EPRS1 TBP COA3 AKT1S1 SLC39A13 FERMT2 TMCC2 PKP4 IER3IP1 STRAP ANKEF1 NQO2 H2BC7 RBFOX2 BTBD2 ENSG00000272562 RNVU1-18 RNASEH2B IRF1 JMJD4 NAE1 ZNHIT6 RNF40 NPLOC4 TMEM184B-AS1
ACSS2 NUDT16 EPB41L5 ANXA5 RXRB ZNF143-AS1 GAPVD1 STAG3L4 CES2 CRLF1 GYG1 ENSG00000256643 RPEL1 ELOA-AS1 DPY19L3 CHD8 ZNF23 SPNS2 H4C1 FAM149B1 PIK3C3 RIOK3 GNAS RND1 AHCTF1
RBM22 ENSG00000283635 ATF7-NPFF SHANK2 ENSG00000256500 NOL6 PTOV1-AS1 MIR3193 MRPL1 MZT2B CENPA RNU5A-1 PIGV EEF1D TTLL12 ENSG00000254929 ENSG00000237945 HYCC1 ROGDI GAS2 ZNF781 ADGRG7 MACF1 PTGES3 HBP1
ENSG00000232874 LHX6 JAML CLASP1 IL17D RNA5SP146 ENSG00000260404 LINC01569 MRPS31P5 ZNF784 DSCAML1 FASTK MSH6 LINC02863 PTCD1 UBE2O ENSG00000259784 PECAM1 ZNF668 OLFM1 ATP2B4 RPAP2 VTRNA1-2 RHPN1-AS1 MICAL3
TICAM2 LRRC46 USF3 ZZEF1 FUBP3 PSMD13 ABRAXAS1 FST AC079305.1 TEFM COPS4 WDR76 RPS6KB1 AC010319.5 AC087388.1 HDAC6 USP13 SCAPER CCN1 SH2B3 MAGI3 RESF1 NUCB2 ENSG00000248993 KAZALD1-DT
LTBP1 TMEM70 HCG27 OBSCN-AS1 ARL8B EVC NAXE SNU13 POT1 HECW2 SEMA4C TXNDC15 HCG20 C2CD5 ABCA4 AL451007.2 SLCO2B1 CRACD ISOC1 HSPA13 PDIK1L ENSG00000186301 LETM2 H4C16 PIK3R3
MRPL48 TMSB10 PDK1 PHF8 PSD GUSBP11 TXNDC5 TPX2 UNC119B SLIRP SNORA74C-1 SNORD101 ENSG00000244573 SIRAL1 CHD6 SIRT1 MIRLET7I ENSG00000267334 RASSF3 AP003306.1 CPLANE2 SMAD6 TFDP1 GTF2I H1-2
HAUS5-DT KLHL18 NET1 SNHG17 ERCC2 VTI1B DRAP1 LIN7C ZNF738 FAM168B JUND RPL4P6 SNRPF-DT IDE KANSL3 EIF3L TOB2 PCBP2 PPIG ENSG00000264772 BBS7-DT TXNL1 MIR4706 LOC100289230 AC034102.3
HLA-A ANKRD54 VPS35L CUX1 CINP ARSD OPA1 PSRC1 ZNF646 DDIT4 GLI1 LINC02166 HOOK2 ENSG00000244036 TNKS2-DT TPRA1 LOC105372430 LMNA TNPO2 MIR5708 SEMA3G PLEC ZNF451 FAABTP SALL2
GNPTAB SPCS3-AS1 MCRS1 KIFC3 EIF2B5 NCOA1 DDX51 DYNC1LI2 MDH1 RHBDF1 GNA11 ENSG00000261574 MAMDC2 C2orf72 LINC02356 RAB21 ENSG00000256966 SH3RF2 AC012313.9 LRRC75B FUBP1 XRCC4 SHC2 SLC67A2 EMC9
ERAP1 LINC02418 IMPACT LOC101929270 PYCR3 AC093484.2 TMEM150A ITGB1BP2 PPHLN1 ENSG00000260565 PJA2 ACSL5 TBC1D17 CDC42BPB HSPBP1 S100A2 PRKACB CEP128 TMEM68 TMEM14B SIRT7 CLCN6 SUN2 GRHL1 AC008406.3
HSPA1L EGFL8 LRRD1 RNY3P11 ENSG00000236751 DSG1-AS1 ACSL6 RNU4ATAC NDUFS3 FAM169A ECSIT C14orf93 CABLES2 CYP8B1 CCNJL POMT2 GPN3 AKAIN1 ENSG00000228432 PITRM1 INSYN1 SF3A3 DRC4 AP3B1 CPSF1
SEC31A RLF CDK1 IFT80 FGD5-AS1 ENSG00000270136 MROH1 FAM204A KMT2B BANP DCPH1 SLC2A9-AS1 ANKRD46 HLF HM13 GTF3C1 HSD17B4 CHD4 BACE1 CRADD CMTR1 LAMP2 ENSG00000237004 ANKZF1 PHETA1
CYP1B1-AS1 RPS6KA4 ZNF691-DT MRPL9 NAT10 ETNK1 NUCKS1 ARHGAP17 VAMP2 LSM1 SRSF3 AL354861.3 CEP72 COPS7B CDKL3 LINC01929 CATSPER2P1 TIPIN RPS4X EXOG AC133919.2 MGST1 MED10 PCMTD2 ENSG00000271857
MAVS TMEM169 SIRT4 ENSG00000260678 SGSM2 THOC5 TAF10 NIFK-AS1 SCAMP1 TOR1A ABLIM1 RPL26 TIMM10 LINC01465 FYN NAGPA LINC01012 ENSG00000166848 H3P41 SEZ6 PTK6 RN7SL525P S100PBP RNY1 NUCLEOLIN
SLC35D2 PMF1 POLR3C CELSR3 CCDC97 COMMD9 TUFT1 ZNHIT3 CRTC3 EFCAB13 SLC5A9 COMMD6 RNU6-92P HIST2H2AA3 ZNF507 ENSG00000268173 CTTNBP2NL RAD54L ARF6 CCDC85A IGFL4 URGCP-MRPS24 SIAH1 SLC13A3 ATXN7L3B
TMPPE MYBBP1A AP1M2 ENSG00000235237 THEM4 BRICD5 U2SURP TPM4 CSTPP1 AL590787.1 GCN1 HACL1 CD300LG IL11RA FAM133B ALDH1A2 ZNF653 PITHD1 GDI1 ZNF703 ARHGEF37 SNF8 TMEM38B STEEP1 AL450992.1
CSPP1 JAK1 MIR5087 ARRB2 MASTL FBXL5 ATXN2-AS AL355490.2 EAF2 ZSCAN9 GTF2H1 KIF11 NFE2 EXOSC6 AOPEP CCDC167 AL157400.3 ENSG00000279198 PLS3 SCAND3-AS1 RFC5 KBTBD6-DT TMEM51-AS1 SMIM32 UTP23
RNVU1-2 ZC3H11A ENSG00000226465 MRPL42 C8G TFE3 ENSG00000164616 APOLD1 ENSG00000257808 AJ009632.2 METTL13 TMEM120A SNAP47 MIX23 OSBP BRIX1 MIR3154 THAP9-AS1 CNN2 MTMR10 ABCC12 GALNT16 GRIK4 AKR1C1 APOL1
CABP1-DT LLGL2 GNPDA1 AC010997.3 ENSG00000105889 OXNAD1 DDX54 DUT HAAO ANKLE2 RNF141 FALEC EFNA4-EFNA3 MYDGF RPS9 CAST MIR4252 ATF7 ZNF165 EXT2 SEC24C BDNF-AS NXT2 ST3GAL6 CSNK2A2
